Structure: pharynx
Species: Caenorhabditis briggsae
Database: WormBase anatomy annotations
Description: the feeding organ, a neuro-muscular pump in the head of the animal, used to ingest food, bacteria suspended in liquid, filter them out, grind them up and transport posteriorly into the instestine.
Identifier: WBbt:0003681
Parent terms: is a organ; part of digestive tract; part of alimentary system
Child terms with annotated genes: pharyngeal cell (1); pharyngeal segment (1)

Genes expressed here (2):
- CBG00078 (Protein CBG00078): WBPaper00028961
- Cbr-lin-3 (Protein CBR-LIN-3): WBPaper00050069

Further genes annotated to more specific terms (1):
- CBG02702 (Protein CBG02702)
